protein stabilization
Dictyostelium discoideum, Gene Ontology annotations

Any process involved in maintaining the structure and integrity of a protein and preventing it from degradation or aggregation.

Identifier: GO:0050821
Synonyms: positive regulation of protein stability; protein stabilisation
Parent terms: is a regulation of protein stability
Aspect: biological process
Evidence codes: IBA biological aspect of ancestor; IMP mutant phenotype

Genes annotated directly (6):
- cdk8 (CDK family protein kinase): acts upstream of or within, IMP (has input cycC) PMID:20479885
- CSN1 (COP9 signalosome complex subunit 1): involved in, IBA
- DDB_G0291314 (AAA ATPase domain-containing protein): involved in, IMP PMID:25941378
- hspD (heat shock protein Hsp90 family protein): involved in, IMP PMID:25941378; IBA
- phg1a (TM9 protein A): acts upstream of or within, IMP (has input sibA) PMID:22219373; IMP (has input kil1) PMID:23301051
- sadA (substrate adhesion molecule): acts upstream of or within, IMP (has input sibA) PMID:22219373
